PPP2R2D
Homo sapiens, miEAA, NPInter mature

microRNAs (22):
- hsa-miR-424-5p
- hsa-miR-302e
- hsa-miR-195-3p
- hsa-miR-320c
- hsa-miR-520d-5p
- hsa-miR-4429
- hsa-miR-520b-3p
- hsa-miR-372-3p
- hsa-miR-503-3p
- hsa-miR-520e-3p
- hsa-miR-520c-3p
- hsa-miR-320d
- hsa-miR-302b-3p
- hsa-miR-302a-3p
- hsa-miR-302d-3p
- hsa-miR-320b
- hsa-miR-520a-5p
- hsa-miR-15b-5p
- hsa-miR-103a-2-5p
- hsa-miR-497-3p
- hsa-miR-373-3p
- hsa-miR-16-1-3p
